# combined malonic and methylmalonic acidemia

Organism: Xenopus laevis
Source: Alliance of Genome Resources disease annotations
Evidence codes: IEA electronic annotation

An organic acidemia characterized by elevated levels of methylmalonic acid and malonic acid in body fluids typically resulting in developmental delay and failure to thrive in children and neurological symptoms in adults that has material basis in homozygous or compound heterozygous mutation in ACSF3 on 16q24.3.

Associated genes (2):
- acsf3.L (acyl-CoA synthetase family member 3 L homeolog): implicated via orthology, IEA based on ACSF3 (Hsa)
- acsf3.S (acyl-CoA synthetase family member 3 S homeolog): implicated via orthology, IEA based on ACSF3 (Hsa)

Identifier: DOID:0111263
Synonyms: ACSF3-related disorder; CMAMMA; combined malonic and methylmalonic aciduria
Parent terms: is a autosomal recessive disease; is a organic acidemia
